Organism: Mus musculus
Source: miEAA, miRTarBase mature

microRNAs (8):
mmu-miR-139-5p, mmu-miR-3089-5p, mmu-miR-1195, mmu-miR-3082-5p, mmu-miR-759, mmu-miR-665-3p, mmu-miR-5135, mmu-miR-804

microRNA set: D17H6S53E
